Organism: Homo sapiens
Source: Gene Ontology annotations
Aspect: biological process
Evidence codes: IDA direct assay; IMP mutant phenotype; ISS sequence or structural similarity

Genes annotated directly (4):
- CAV1 (caveolin 1): involved in, ISS
- CD4 (CD4 molecule): acts upstream of or within, IDA PMID:15128768
- MDFI (MyoD family inhibitor): involved in, IDA PMID:8797820
- RIT2 (Ras like without CAAX 2): involved in, IMP (has input SLC6A3; occurs in neuron) PMID:21957239

Further genes annotated to more specific terms (44):
FAM76B, AKT1, GPAA1, INSIG2, OS9, SUPT7L, TAF8, ARL2, SP100, HSPA5, TSPO, PGR, KDELR3, ANK3, SKP1, HK1, TAF3, SYNE1, SORL1, PML, SRGN, PKP2, BBS4, KDELR1, PINK1,
CCDC88A, HNRNPU, KDELR2, SUN2, BARD1, RER1, PDIA2, COG7, PARK7, ERLEC1, ARL2BP, HK2, INSIG1, FREY1, TOPORS, MORC3, SUN1, RANGAP1, GOLPH3

GO term: maintenance of protein location in cell
Any process in which a protein is maintained in a specific location within, or in the membrane of, a cell, and is prevented from moving elsewhere.
Identifier: GO:0032507
Parent terms: is a maintenance of protein location; is a maintenance of location in cell
Child terms with annotated genes: maintenance of protein location in mast cell secretory granule (1); maintenance of protein location in T cell secretory granule (1); protein retention in Golgi apparatus (3); maintenance of protein localization in organelle (37); maintenance of protein location in membrane (2); maintenance of protein localization at cell tip (1)
